Penoscrotal transposition
Homo sapiens, Enrichr library Rare Diseases AutoRIF Gene Lists

Set type: genes associated with a disease
Resource: https://amp.pharm.mssm.edu/geneshot/

Genes (13):
ARHGEF7 EFNB2 FGD1 FURIN GPC3 INS PGD POR RAN RECK SHH TANK WT1
